Organism: Mus musculus
Source: miEAA, GO Annotations indirect mature

microRNAs (7):
mmu-miR-3089-5p, mmu-miR-665-3p, mmu-miR-3082-5p, mmu-miR-804, mmu-miR-15a-5p, mmu-miR-706, mmu-miR-1195

microRNA set: negative regulation of phospholipid biosynthetic process (GO:0071072)
